microRNA set: GO0035371 microtubule plus end
Species: Homo sapiens
Database: miEAA, miRWalk GO mature

microRNAs (36):
- hsa-miR-103a-3p
- hsa-miR-106b-5p
- hsa-miR-10b-5p
- hsa-miR-122-5p
- hsa-miR-130b-3p
- hsa-miR-135a-5p
- hsa-miR-135b-5p
- hsa-miR-148a-3p
- hsa-miR-149-5p
- hsa-miR-155-5p
- hsa-miR-15b-5p
- hsa-miR-16-5p
- hsa-miR-186-5p
- hsa-miR-18a-5p
- hsa-miR-192-5p
- hsa-miR-196b-5p
- hsa-miR-19b-3p
- hsa-miR-21-5p
- hsa-miR-210-3p
- hsa-miR-215-5p
- hsa-miR-218-5p
- hsa-miR-221-3p
- hsa-miR-222-3p
- hsa-miR-26a-5p
- hsa-miR-27a-3p
- hsa-miR-32-5p
- hsa-miR-335-5p
- hsa-miR-34a-5p
- hsa-miR-484
- hsa-miR-615-3p
- hsa-miR-769-5p
- hsa-miR-877-3p
- hsa-miR-877-5p
- hsa-miR-92a-3p
- hsa-miR-93-3p
- hsa-miR-98-5p
